Organism: Homo sapiens
Source: Comparative Toxicogenomics Database

Marker or mechanism genes (115):
- ABLIM1 (actin binding LIM protein 1): PMID 20098672
- ATP1B1 (ATPase Na+/K+ transporting subunit beta 1): PMID 20098672
- LDLRAD3 (low density lipoprotein receptor class A domain containing 3): PMID 20098672
- RHBDD3 (rhomboid domain containing 3): PMID 20098672
- BCAR3 (BCAR3 adaptor protein, NSP family member): PMID 20098672
- NME7 (NME/NM23 family member 7): PMID 20098672
- THSD4 (thrombospondin type 1 domain containing 4): PMID 20098672
- CDH13 (cadherin 13): PMID 20098672
- MPC1 (mitochondrial pyruvate carrier 1): PMID 20098672
- NRCAM (neuronal cell adhesion molecule): PMID 16123759
- FAM184A (family with sequence similarity 184 member A): PMID 20098672
- HYCC1 (hyccin PI4KA lipid kinase complex subunit 1): PMID 20098672
- FARP1 (FERM, ARH/RhoGEF and pleckstrin domain protein 1): PMID 20098672
- LIMCH1 (LIM and calponin homology domains 1): PMID 20098672
- WDR11 (WD repeat domain 11): PMID 20098672
- ANO4 (anoctamin 4): PMID 20098672
- CHD1L (chromodomain helicase DNA binding protein 1 like): PMID 20098672
- ZNF804A (zinc finger protein 804A): PMID 20098672
- FHOD3 (formin homology 2 domain containing 3): PMID 20098672
- DNAH8 (dynein axonemal heavy chain 8): PMID 20098672
- PMAIP1 (phorbol-12-myristate-13-acetate-induced protein 1): PMID 20098672
- ETV6 (ETS variant transcription factor 6): PMID 20098672
- ABCC4 (ATP binding cassette subfamily C member 4 (PEL blood group)): PMID 20098672
- RTL6 (retrotransposon Gag like 6): PMID 20098672
- OR51E1 (olfactory receptor family 51 subfamily E member 1): PMID 20098672
- PATJ (PATJ crumbs cell polarity complex component): PMID 20098672
- ADARB2 (adenosine deaminase RNA specific B2 (inactive)): PMID 20098672
- MKNK1 (MAPK interacting serine/threonine kinase 1): PMID 20098672
- PLA2R1 (phospholipase A2 receptor 1): PMID 20098672
- CDCP1 (CUB domain containing protein 1): PMID 20098672
- TTC21B (tetratricopeptide repeat domain 21B): PMID 20098672
- MPP7 (MAGUK p55 scaffold protein 7): PMID 20098672
- MSRA (methionine sulfoxide reductase A): PMID 20098672
- SEMA6D (semaphorin 6D): PMID 20098672
- PIWIL1 (piwi like RNA-mediated gene silencing 1): PMID 20098672
- GRIK2 (glutamate ionotropic receptor kainate type subunit 2): PMID 20098672
- BPIFA2 (BPI fold containing family A member 2): PMID 20098672
- TIAM2 (TIAM Rac1 associated GEF 2): PMID 20098672
- XPO6 (exportin 6): PMID 20098672
- CCDC91 (coiled-coil domain containing 91): PMID 20098672
- MYO5C (myosin VC): PMID 20098672
- TMPRSS7 (transmembrane serine protease 7): PMID 20098672
- RAD51B (RAD51 paralog B): PMID 20098672
- SLK (STE20 like kinase): PMID 20098672
- GRM5 (glutamate metabotropic receptor 5): PMID 20098672
- FAAH (fatty acid amide hydrolase): PMID 12060782, 19103437
- C19orf18 (chromosome 19 open reading frame 18): PMID 20098672
- GRM7 (glutamate metabotropic receptor 7): PMID 20098672
- CNR1 (cannabinoid receptor 1): PMID 18690112, 21513772, 9888857
- CSRNP3 (cysteine and serine rich nuclear protein 3): PMID 20098672
- PARVA (parvin alpha): PMID 20098672
- HSPA12A (heat shock protein family A (Hsp70) member 12A): PMID 20098672
- AKAP7 (A-kinase anchoring protein 7): PMID 20098672
- DSCAM (DS cell adhesion molecule): PMID 20098672
- CYP2D6 (cytochrome P450 family 2 subfamily D member 6 (gene/pseudogene)): PMID 17089107
- DRD2 (dopamine receptor D2): PMID 16901644
- ZNF606 (zinc finger protein 606): PMID 20098672
- GRIA4 (glutamate ionotropic receptor AMPA type subunit 4): PMID 20098672
- AGBL4 (AGBL carboxypeptidase 4): PMID 20098672
- AFF3 (ALF transcription elongation factor 3): PMID 20098672
- SYNE1 (spectrin repeat containing nuclear envelope protein 1): PMID 20098672
- LRMDA (leucine rich melanocyte differentiation associated): PMID 20098672
- FKBP15 (FKBP prolyl isomerase family member 15): PMID 20098672
- XKR4 (XK related 4): PMID 20098672
- NRXN3 (neurexin 3): PMID 20098672
- PRKCE (protein kinase C epsilon): PMID 20098672
- KLF12 (KLF transcription factor 12): PMID 20098672
- INSR (insulin receptor): PMID 20098672
- PCDH15 (protocadherin related 15): PMID 20098672
- QSOX1 (quiescin sulfhydryl oxidase 1): PMID 20098672
- SLC22A3 (solute carrier family 22 member 3): PMID 17010131
- EHHADH (enoyl-CoA hydratase and 3-hydroxyacyl CoA dehydrogenase): PMID 20098672
- PACS1 (phosphofurin acidic cluster sorting protein 1): PMID 20098672
- CTNNA3 (catenin alpha 3): PMID 20098672
- FHIT (fragile histidine triad diadenosine triphosphatase): PMID 20098672
- NPY (neuropeptide Y): PMID 19063928
- TENM2 (teneurin transmembrane protein 2): PMID 20098672
- CSRP3 (cysteine and glycine rich protein 3): PMID 20098672
- SLC6A4 (solute carrier family 6 member 4): PMID 19272758
- CERS6 (ceramide synthase 6): PMID 20098672
- OPRD1 (opioid receptor delta 1): PMID 17622222, 20098672
- XYLT1 (xylosyltransferase 1): PMID 20098672
- SPMIP5 (sperm microtubule inner protein 5): PMID 20098672
- DOCK1 (dedicator of cytokinesis 1): PMID 20098672
- POLR1D (RNA polymerase I and III subunit D): PMID 20098672
- PDE1C (phosphodiesterase 1C): PMID 20098672
- CHRNA5 (cholinergic receptor nicotinic alpha 5 subunit): PMID 20438829
- CD274 (CD274 molecule): PMID 20098672
- PBX1 (PBX homeobox 1): PMID 20098672
- FRMD4A (FERM domain containing 4A): PMID 20098672
- CHRM2 (cholinergic receptor muscarinic 2): PMID 20393457
- APPL2 (adaptor protein, phosphotyrosine interacting with PH domain and leucine zipper 2): PMID 20098672
- CHCHD3 (coiled-coil-helix-coiled-coil-helix domain containing 3): PMID 20098672
- FAM184B (family with sequence similarity 184 member B): PMID 20098672
- SLC2A13 (solute carrier family 2 member 13): PMID 20098672
- CADPS2 (calcium dependent secretion activator 2): PMID 20098672
- CSMD3 (CUB and Sushi multiple domains 3): PMID 20098672
- MACROD2 (mono-ADP ribosylhydrolase 2): PMID 20098672
- SLC45A2 (solute carrier family 45 member 2): PMID 20098672
- GBA3 (glucosylceramidase beta 3 (gene/pseudogene)): PMID 20098672
- PRKCH (protein kinase C eta): PMID 20098672
- C5orf63 (chromosome 5 open reading frame 63): PMID 20098672
- ZNF366 (zinc finger protein 366): PMID 20098672
- PRPF4 (pre-mRNA splicing tri-snRNP complex factor PRPF4): PMID 20098672
- SLC10A2 (solute carrier family 10 member 2): PMID 20098672
- CXCL14 (C-X-C motif chemokine ligand 14): PMID 20098672
- OPRM1 (opioid receptor mu 1): PMID 27192616
- EIPR1 (EARP complex and GARP complex interacting protein 1): PMID 20098672
- COLEC12 (collectin subfamily member 12): PMID 20098672
- DDX1 (DEAD-box helicase 1): PMID 20098672
- MYO6 (myosin VI): PMID 20098672
- CSMD1 (CUB and Sushi multiple domains 1): PMID 20098672
- CFTR (CF transmembrane conductance regulator): PMID 20098672
- ZNF385D (zinc finger protein 385D): PMID 20098672
- SAMD4A (sterile alpha motif domain containing 4A): PMID 20098672

Disease: Substance-Related Disorders
Identifier: MESH:D019966
